# wound healing

Organism: Xenopus tropicalis
Source: Gene Ontology annotations
Aspect: biological process
Evidence codes: IBA biological aspect of ancestor; IEA electronic annotation; IEP expression pattern

The series of events that restore integrity to a damaged tissue, following an injury.

Genes annotated directly (3):
- spib (Spi-B transcription factor): acts upstream of or within, IEP PMID:18594023
- notch2 (notch 2): acts upstream of or within, IEA
- srf (serum response factor): acts upstream of or within, IEA

Genes annotated directly: involved in, IBA (10):
- dst (dystonin)
- macf1 (microtubule actin crosslinking factor 1)
- arhgef19 (Rho guanine nucleotide exchange factor 19)
- dcbld2 (discoidin, CUB and LCCL domain containing 2)
- eppk1 (epiplakin 1)
- LOC100495047 (microtubule-actin cross-linking factor 1)
- fgf10 (fibroblast growth factor 10)
- ppl (periplakin)
- plec (plectin)
- evpl (envoplakin)

Further genes annotated to more specific terms (66):
angptl7, fgg, itgb3, dysf, fgl1a, f2rl2, arhgap24, fgb, il22ra1, f2r, angptl4, LOC100490846, hpse, mfap4.2, axl, f12, trim72, vwf, proc, fermt3, tfpi2, LOC100487361, p2ry1, fgl1b, angptl1,
il10rb, f2rl3, f2rl1, f13a1, angptl3, prcp, f7, proc.2, angptl6, LOC100485272, LOC100486832, f3, dysfl, hgfac, plg, cd40lg, rhoa.2, syt7, angpt2, myof, rhoa, f2, LOC100491016, LOC116408674, f9,
LOC100492943, LOC101730283, angptl2, angpt1, f10, LOC100495707, serpind1, serpina10, rhoc, vkorc1, LOC100490589, ifnar1, p2ry12, proz, adra2c, fga

Identifier: GO:0042060
Parent terms: is a response to wounding
Child terms with annotated genes: plasma membrane repair (6); blood coagulation (54); angiogenesis involved in wound healing (2); epiboly involved in wound healing (4)
